Organism: Homo sapiens
Source: miEAA, miRTarBase mature

microRNAs (2):
hsa-miR-1-3p, hsa-miR-124-3p

microRNA set: RXFP1
